Regulator: mmu-miR-202-3p
Species: Mus musculus
Database: RegNetwork

Targets (583):
Naa40, Dnajb9, Hecw1, Pth, Hnrnpc, Dnajc1, Utrn, Dcun1d4, Xkr8, Tex55, Adamts8, Aifm3, Ccl21c, Ro60, Csnk1g1, Myf5, Mup11, Ddx39b, Col19a1, Mmp11, Tsc22d2, Trim33, Tln1, Greb1l, Thbs1,
Gtf2a1, Acvr1c, H2-Ob, Ythdf3, Fam135a, Slc24a2, Chp1, Adipor2, Brsk2, Col9a3, Tex26, Dnajc18, Rflnb, Slc16a9, Dlgap4, Slc7a14, Mob4, Ypel2, Ptprd, Armc8, Ctdspl2, Gpc3, Olr1, Sall3, Sema4c,
Lin28a, Hdlbp, Cald1, Adrb3, Adra1b, Dmp1, Nefm, Mycn, Patl1, Ikzf4, Nme4, Mapk9, Loxl4, Fndc3b, Odz2, Tmem65, Snx27, Uggt1, Eif4ebp1, Rras, Creb1, Zfp462, Agap1, Pnp, Zbtb16,
Sall4, Xkr4, Rab11fip2, Lrrc41, Mxd1, Etnk1, Bcap29, Hdac6, Pcdh19, Foxp2, Pygo2, Arid3a, BC043934, Nsd3, Caskin1, Fam43a, Gng4, Ccdc71, Syt7, Ccnd2, Btf3, Pappa, Lhfpl1, Farp1, Naa30,
Rgs8, Kat6a, Abracl, Lrig1, Gtf2i, Limd1, Rock1, Gns, Galnt2, Tab2, Exoc5, Bbx, Rragd, Rab8b, Klhdc3, Prr14l, Slc37a4, Sec24c, Mmgt1, Vsnl1, Ncor1, Slc4a7, Trib2, Hectd2, Syt1,
Tnrc6a, Csmd1, Ddx50, Lrig3, Pnpla6, Epha7, Ttc14, Rnf8, Cacnb2, Fbxw4, Homer2, Frmd5, Fnip1, Ston2, Ppm1b, Npas3, Rbm14, Chd9, Ppargc1b, Strbp, Il10, Cap1, Surf4, Zc3hav1l, Kcna1,
Tet2, Syt2, Gramd2b, Tex30, Yap1, Efhd2, Tat, Plxnd1, Dicer1, Ero1a, Onecut2, Col15a1, Zswim5, Wnt9b, Tank, Abcf2, Nipal1, Mgat4c, Nr2f2, Pptc7, Arhgap19, Cd164, Pxdn, Slc25a4, Casp3,
Speg, Rbfox1, Dnajb11, Hk2, Tfap2b, AI593442, Fndc3a, Srek1ip1, Aak1, Syncrip, Abhd13, Synj1, Pbx1, Pbx3, Col5a2, Frk, Gm5922, Slc25a28, Lmln, Phactr2, BC037034, Stab2, Atxn7l3b, Maf1, Gabrb2,
Prrc2c, Gdpd1, Csnk2a1, Lrig2, Rbm38, Prmt2ip, Reep2, Smr2, Mex3a, Zfp516, Slf2, Myrip, Trim46, Bsn, Cep164, Capn6, Sec14l1, Tmem130, Syt11, Snx30, Tbkbp1, Rnf38, Fgd4, Galnt1, Nrk,
Gdf6, Rpgr, Map4k3, Stard3nl, Tlcd4, Kirrel3, Brcc3, Dusp4, Mapk6, Grik2, Mical1, Rcl1, Cacna1e, Edn1, Gpatch3, Tspan2, Ugcg, Lin28b, Usp11, Lin52, Wnt9a, Adamts15, Hic2, Slc38a9, Kbtbd8,
Rasgrp1, Galnt12, Skida1, Zup1, Rmi2, Cdc50a, Fbxo30, Arhgap12, Mrtfa, Xrn1, Luc7l3, Rorc, Ddx10, Vash2, Slc2a13, Scyl3, Dtx2, Ppp1r18, Rbfox2, Lamp2, Bach1, Adrb1, Sptbn4, Eif5b, Tmprss2,
Alox5ap, Chst4, Vav3, Slc12a9, Epha3, Peak1, Ark2c, Rnf167, Skil, Dot1l, Lama1, Sox11, Kpna4, Nid2, Rtca, Sema4g, Nrp2, Peg10, Khk, Dusp9, Cecr2, Ttll4, Klhl6, Zfp644, Dusp16,
Rcn1, Cyb561d1, Tpp1, Jcad, Rb1, Col11a1, Zfp275, Cpa4, Leprotl1, Il6, Cga, P4ha2, Tlnrd1, Ghr, Mtmr12, Ip6k2, Zswim4, Slc4a9, Panx2, Snx5, Tmem268, 2010106E10Rik, Uhrf2, Kpna1, Fbxl19,
Chn2, Col4a2, Fgd6, Shank2, Hnrnpd, Ar, Gpatch2, Nras, Sst, Cdv3, Gpr45, Slc33a1, Cnot2, Igf2bp1, 5031439G07Rik, Ankrd52, Nek7, Ccdc121rt2, Col4a1, Itga8, Fmn2, 1110004F10Rik, Usp47, Wfdc5, Atg16l1,
Tmc7, Cnep1r1, Ybx2, Cbx5, AW549877, Slc25a18, Zfp526, Rnf139, Slc30a1, Tmem138, Kctd21, Ywhae, Calu, Slc22a23, Stx3, Riok1, Prrx1, Plpp1, Trpm6, Bahd1, Ralgapb, Lrfn4, Gm4983, Grhl2, Slc16a10,
Zfp939, Simc1, Sh2b3, Mllt10, Col27a1, Gja5, Nol4l, Gabpa, Onecut3, Actl6a, Spcs3, Cacna1d, Gng2, Sertad2, Med6, Atp2a2, Lpgat1, Slc2a12, Wasl, Slc25a21, Smap1, Pik3ip1, Mef2c, Lrrfip1, Xlr,
Col4a5, Arid3c, Poglut1, Trib1, Il24, Ankfy1, Pate14, Krabd3, Fign, Fgf5, Xk, Slc25a53, Spink5, Msi2, Ccnd1, Pbx2, Numbl, Rnf44, Cemip2, Bcl7a, Ccl21a, Plekhg6, Igf1r, Dusp7, Tmem229b,
Btg2, Zfyve26, Slc25a22, Hmga2, Tet3, Tgfbr1, Ccnj, Crem, Tln2, Tecpr2, Prtg, Bloc1s2, Huwe1, Igfbp4, Mmd, Arl5a, Dst, Atosb, Ddx19b, Dusp1, H2az1, Gkn2, Ppargc1a, Eya3, Dzip1,
Nectin3, Styx, Snap23, Zfp583, Nipal4, Arid3b, Grik5, Adamts9, Uspl1, Yod1, Ipo11, Btbd3, Brd3, Lsm11, Dlc1, Ndst2, Abl2, Has2, Luc7l2, Tmod2, Erlec1, Grin2b, Gtpbp2, Meis2, Zbtb39,
Adrb2, Acvr2a, Gas7, Rdx, Il13, Rbm33, Bltp3a, Kif20b, Igf2bp3, Sbk1, Dbc1, Coil, Calm1, Cpeb3, Zbtb10, Kif21b, 4930523C07Rik, Fras1, Slamf1, Plxna4, Idh2, Zc3h11a, Lcor, Lbh, Tnrc6b,
Mtpn, Trhde, Angptl2, Arrdc4, Gad2, Ercc6, Cyth3, Dynlt3, Igdcc3, Ly6h, Acta1, Washc3, Lrrn3, Siral2, Taf4b, Sec16b, Efnb3, Cd276, Lpcat4, Slco5a1, Med13l, Ino80d, Naa15, Trim71, Rnf13,
Senp2, Golt1b, Aldh6a1, Arpp19, Six5, Cpeb2, Adamts14, Rgs16, Hand1, Cdc34, Pkn2, Ago4, Entrep2, Cldn12, Map3k3, Nsf, Prdm1, Frs2, Nova1, Trpc7, Epha4, Map4k4, Dmd, Nap1l1, Npepl1,
Mnt, Apbb3, Zcchc18, Arhgap28, Nr6a1, Crtap, Samtor, Dtx4, Mga, Stxbp5, Mycl, Igdcc4, Maneal, Pde4b, Ndst3, Scn8a, Taf5, Edem3, Klhl24, Arhgap1, Reep1, Kif2a, Intu, Cgn, Ddx19a,
Slc35d2, Purg, Slc30a4, Fasl, Nemp1, Inpp5a, Matcap1, Col1a2
